GO term: dorsal/ventral neural tube patterning
Species: Xenopus laevis
Database: Gene Ontology annotations
Description: The process in which the neural tube is regionalized in the dorsoventral axis.
Identifier: GO:0021904
Synonyms: dorsal-ventral neural tube patterning; dorsoventral neural tube patterning
Parent terms: is a dorsal/ventral pattern formation; part of neural tube patterning
Aspect: biological process
Evidence codes: IMP mutant phenotype

Genes annotated directly (1):
- zic1.S (Zic family zinc finger 1 S homeolog): acts upstream of or within, IMP PMID:9655809
